Disease: cataract 46 juvenile-onset
Species: Rattus norvegicus
Database: Rat Genome Database disease ontology annotations
Description: A cataract that has material basis in homozygous mutation in the LEMD2 gene on chromosome 6p21.
Identifier: DOID:0110243
Synonyms: cataract, Hutterite type; CTRCT46; juvenilae cataract Hutterite type; juvenile cataract, Hutterite type; juvenile-onset cataract-46 with or without arrhythmic cardiomyopathy
Parent terms: is a autosomal recessive disease; is a cataract
Evidence codes: ISO sequence orthology

Genes annotated directly (1):
- Lemd2 (LEM domain nuclear envelope protein 2): ISO from OMIM; ISO from ClinVar PMID:26788539
